gastritis; helicobacter infections
Homo sapiens, Harmonizome dataset GAD Gene-Disease Associations

disease cluster belonging to disease group infection (Genetic Association Database)

Set type: disease
Association: gene-disease associations curated from genetic association studies
Measurement: genetic association by data aggregation from genome-wide association and other genetic association studies

Genes (7):
ABCB1, CYP2C19, DEFB1, IL1B, IL1RN, IL6, MBL2
